Organism: Homo sapiens
Source: DrugCentral

Targets (27):
- ADRA1A (adrenoceptor alpha 1A): pKi 7.94; gpcr
- ADRA1B (adrenoceptor alpha 1B): pKi 7.456; gpcr
- ADRA2A (adrenoceptor alpha 2A): pKi 7.097; gpcr
- ADRA2B (adrenoceptor alpha 2B): pKi 7.3; gpcr
- ADRA2C (adrenoceptor alpha 2C): pKi 7.284; gpcr
- CHRM1 (cholinergic receptor muscarinic 1): pKi 5.585; gpcr
- CHRM2 (cholinergic receptor muscarinic 2): pKi 5.678; gpcr
- CHRM3 (cholinergic receptor muscarinic 3): pKi 5.398; gpcr
- CHRM4 (cholinergic receptor muscarinic 4): pKi 5.812; gpcr
- CHRM5 (cholinergic receptor muscarinic 5): pKi 5.318; gpcr
- DRD1 (dopamine receptor D1): pKi 7.292; gpcr
- DRD2 (dopamine receptor D2): antagonist; mechanism of action; pKi 9.347; gpcr
- DRD3 (dopamine receptor D3): pKi 9.412; gpcr
- DRD4 (dopamine receptor D4): pKi 6.693; gpcr
- DRD5 (dopamine receptor D5): pKi 6.583; gpcr
- HRH1 (histamine receptor H1): antagonist; pKi 8.4; gpcr
- HRH2 (histamine receptor H2): pKi 6.386; gpcr
- HTR1A (5-hydroxytryptamine receptor 1A): pKi 6.387; gpcr
- HTR1B (5-hydroxytryptamine receptor 1B): pKi 6.821; gpcr
- HTR1D (5-hydroxytryptamine receptor 1D): pKi 6.181; gpcr
- HTR2A (5-hydroxytryptamine receptor 2A): antagonist; pKi 7.3; gpcr
- HTR2C (5-hydroxytryptamine receptor 2C): pKi 5.868; gpcr
- HTR3A (5-hydroxytryptamine receptor 3A): pKi 5.73; ion channel
- HTR5A (5-hydroxytryptamine receptor 5A): pKi 6.442; gpcr
- HTR6 (5-hydroxytryptamine receptor 6): pKi 6.681; gpcr
- HTR7 (5-hydroxytryptamine receptor 7): pKi 7.817; gpcr
- SLC6A4 (solute carrier family 6 member 4): pKi 5.411; transporter

Compound: thiothixene
